Organism: Macaca mulatta
Source: Gene Ontology annotations
Aspect: biological process
Evidence codes: IEA electronic annotation

Genes annotated directly (1):
- CARMIL2 (capping protein regulator and myosin 1 linker 2): involved in, IEA

Further genes annotated to more specific terms (11):
A0A1D5QGH4 CAMSAP3 CDC42 FSCN1 MSN MYO9A NHERF1 OPHN1 RHOA SH3BP1 SYNE4

GO term: establishment or maintenance of monopolar cell polarity
Any cellular process that results in the specification, formation or maintenance of monopolar intracellular organization or cell growth patterns. Monopolar cell organization is directional organization along an axis.
Identifier: GO:0061339
Parent terms: is a establishment or maintenance of cell polarity
Child terms with annotated genes: establishment of monopolar cell polarity (11)
